microRNA set: GGCCCCU
Species: Mus musculus
Database: miEAA, miRBase Seed family mature

microRNAs (1):
mmu-miR-6982-3p
